# abnormal electroretinogram

Organism: Homo sapiens
Source: Harmonizome dataset HPO Gene-Disease Associations
Set type: phenotype
Association: gene-phenotype associations by mapping disease genes to disease phenotypes
Measurement: association by data aggregation

Any abnormality of the electrical responses of various cell types in the retina as measured by electroretinography. (Human Phenotype Ontology, HP_0000512)

Genes (142):
ABCA4, ACOX1, ADGRV1, AGK, AHI1, AIPL1, ALG3, ARL2BP, ARL6, ATP1A3, BBIP1, BBS1, BBS10, BBS12, BBS2, BBS4, BBS5, BBS7, BBS9, BEST1, CA4, CABP4, CACNA1F, CACNA2D4, CAPN5,
CDH23, CDHR1, CEP290, CERKL, CFAP418, CHM, CIB2, CLN3, CLRN1, CNGA1, CNGB1, CNGB3, CRB1, CRX, DHDDS, EYS, FAM161A, FLVCR1, FSCN2, GDF6, GNAT2, GUCA1A, GUCA1B, GUCY2D, HARS1,
HSD17B4, IDH3B, IFT27, IMPDH1, IMPG2, IQCB1, KCNJ13, KIZ, KLHL7, LARGE1, LCA5, LRAT, LZTFL1, MAK, MCOLN1, MERTK, MFRP, MKKS, MKS1, MT-TS2, MYO7A, NEK2, NMNAT1, NOTCH3, NPHP1,
NR2E3, NRL, OFD1, OPN1LW, OPN1MW, OPN1SW, PCARE, PCDH15, PDE6A, PDE6B, PDE6C, PDE6D, PDE6G, PDZD7, PEX1, PEX12, PIEZO2, PNPLA6, POMGNT1, PPT1, PRCD, PROM1, PRPF3, PRPF31, PRPF4,
PRPF6, PRPF8, PRPH2, RBP3, RD3, RDH12, RGR, RHO, RLBP1, RNF216, ROM1, RP1, RP2, RP9, RPE65, RPGR, RPGRIP1, RS1, SAG, SDCCAG8, SEMA4A, SLC25A4, SLC7A14, SNRNP200, SPATA7,
STUB1, SUCLA2, TIMM8A, TOPORS, TPP1, TRIM32, TRPM1, TTC8, TUB, TULP1, USH1C, USH1G, USH2A, VSX1, WDPCP, WHRN, ZNF513

Link: http://compbio.charite.de/hpoweb/showterm?id=HP:0000512
